# acetate catabolic process

Organism: Escherichia coli K-12
Source: Gene Ontology annotations
Aspect: biological process
Evidence codes: IMP mutant phenotype

The chemical reactions and pathways resulting in the breakdown of acetate, the anion of acetic acid.

Genes annotated directly (2):
- pta (phosphate acetyltransferase): acts upstream of or within, IMP PMID:21941
- acs (acetyl-CoA synthetase (AMP-forming)): acts upstream of or within, IMP PMID:7751300

Identifier: GO:0045733
Synonyms: acetate breakdown; acetate catabolism; acetate degradation
Parent terms: is a acetate metabolic process; is a monocarboxylic acid catabolic process
